Organism: Pseudomonas aeruginosa PAO1
Source: Gene Ontology annotations
Aspect: biological process
Evidence codes: IBA biological aspect of ancestor; IDA direct assay; IEA electronic annotation

Genes annotated directly (7):
- PA4668 (molecular chaperone LolB): involved in, IDA PMID:17350955; IEA
- PA0073 (ABC transporter ATP-binding protein): involved in, IBA
- lolA (outer-membrane lipoprotein carrier protein): involved in, IDA PMID:17350955; IBA; IEA
- PA2988 (hypothetical protein): involved in, IDA PMID:17350955; IBA
- PA0072 (hypothetical protein): involved in, IBA
- PA2987 (lipoprotein-releasing system ABC transporter ATP-binding protein): involved in, IDA PMID:17350955; IBA; IEA
- PA2986 (hypothetical protein): involved in, IDA PMID:17350955; IBA

GO term: lipoprotein localization to outer membrane
A process in which a lipoprotein is transported to, or maintained in, a specific location in an outer membrane.
Identifier: GO:0044874
Parent terms: is a lipoprotein localization to membrane
